Gene list: BL2133 (SSBP3)
Species: Homo sapiens
Database: Harmonizome dataset NURSA Protein Complexes
Set type: protein complex
Association: protein-protein complex associations by identification of protein in complex recovered using IP-MS
Measurement: protein complex by immuno-precipitation followed by mass spectrometry

Genes (248):
ACTB, ACTC1, ACTL6A, ALYREF, ANKHD1-EIF4EBP3, ANXA2, ARHGEF2, BCAS2, BRIX1, BUD13, CARM1, CATSPERE, CBX8, CCAR2, CCT3, CCT6A, CDC5L, CDK9, CHD4, CLASP2, CNN2, CTNND1, DDB1, DDX17, DDX19A,
DDX21, DDX39A, DDX46, DDX5, DDX50, DDX52, DHX15, DHX9, DIDO1, DKC1, DMAP1, DNAJA1, DSP, DYNC1H1, DYNC1I2, DYNC1LI1, DYNC1LI2, EBNA1BP2, EEF1A1, EEF1A2, EIF2S1, EIF4A1, EIF4A2, EIF4A3, EIF4G1,
ELAVL1, ELOA, EMG1, EML3, EXOSC1, EXOSC10, EXOSC2, EXOSC6, EXOSC9, FBL, FHL3, FLYWCH2, FUBP3, GAPDH, GAR1, GATAD2A, GATAD2B, GTF2I, GTF3C1, GTF3C2, GTF3C3, GTF3C4, GTF3C5, GTPBP4, H1-1,
H1-10, H1-3, HDAC1, HDAC2, HLTF, HNRNPA1, HNRNPD, HNRNPH2, HNRNPK, HNRNPM, HNRNPR, HNRNPU, HP1BP3, HPD, HRNR, HSP90AA1, HSP90AB1, HSP90B1, HSPA1B, HSPA1L, HSPA5, HSPA6, HSPA8, HSPB1, ILF2,
ILF3, INTS8, ISL2, KHDRBS1, KIF23, KIFC1, LARS1, LDB1, LMNA, LRRC40, LUC7L3, LYAR, MAD1L1, MAGED2, MAP2K2, MAPKAP1, MATR3, MDC1, MKI67, MLST8, MTA2, MTCL1, MTOR, NAT10, NCOR1,
NDRG1, NEK7, NEK9, NFRKB, NOLC1, NOP2, NOP56, NOP58, NUCLEOLIN, NUMA1, NUP107, NUSAP1, PABPC1, PARP1, PATL1, PBRM1, PCBP1, PCBP2, PDCD6IP, PDXDC1, PFKM, PKP3, PLG, PLIN3, PNO1,
POLR1C, PPP1CB, PRPF19, PRPF31, PRPF40A, PRPF8, PRR5, PRRC2A, PUF60, PWP1, QKI, RACGAP1, RANGAP1, RBBP5, RBM10, RBM14, RBM15, RBM23, RBM25, RBM28, RBM39, RBMXL1, RCN1, RECQL, RELA,
RFC1, RFC2, RFC3, RFC4, RFC5, RICTOR, RIF1, RPL10A, RPL13, RPL15, RPL18, RPL19, RPL29, RPL3, RPL4, RPL5, RPL6, RPL7, RPL7A, RPL8, RPLP0, RPRD2, RPS3A, RPS4X, RPS4Y1,
RPS6, RPS8, RPS9, RSL1D1, RUVBL1, RUVBL2, SCAF11, SEPTIN9, SFPQ, SMARCA4, SMARCD1, SNRNP200, SPOUT1, SRPK1, SRPK2, SSBP2, SSBP3, SSBP4, TAF6, TARDBP, TBL3, TCOF1, TMPO, TOP1, TOP2A,
TOP2B, TPR, TRAFD1, TRIM29, TRIP10, TRIP13, TRPS1, TUBA3E, TUBAL3, TUBB, TUBB3, TUBB4B, U2AF1, UTP3, VCP, VIM, VWA5A, WTAP, XRCC6, YWHAB, ZC3H13, ZC3H18, ZNF213
